# ZNF518A (zinc finger protein 518A)

Organism: Homo sapiens
Source: ChEA3 tissue library, upper GI
Content: genes co-expressed with the factor in samples of this tissue

Co-expressed genes (300):
TTN, RSU1P3, ACSM5P1, MYH7, RP11-403I13.4, MYBPC1, RP11-23J9.7, AP005242.1, RNY4P13, OOSP1, OR5BK1P, RP5-1173I20.1, PRSS51, PGBD4P3, TMSB4XP6, CYP4A26P, RP11-1036E20.7, RP11-84A14.6, RP11-132M7.2, CH17-478G19.2, CAPN3, ORM1, AQP2, RP11-100G15.12, RP11-403I13.9,
CTD-2285G11.1, GPR79P, RP11-141C7.5, RP11-369J21.13, RBMY2BP, RP11-1221G12.2, PFN1P10, ACOT6, RP11-885B4.2, ADAM21, RBMY2CP, RBMY2DP, AC007272.3, DPPA2P4, MT1DP, PPP1R2P1, RP11-69H7.2, ANKRD20A17P, C5orf67, PDZK1P1, UBE2L2, AC114737.3, TRGV2, AC010642.2, AC096579.13,
CTD-2547E10.6, RP11-303G3.6, CLDN34, RP11-23J9.6, RP11-274B21.13, RP11-193F5.4, DEFB109B, ANTXRLP1, RP11-58C22.1, WHR1B, MRPS6P2, SIGLEC22P, HHATL, PCBP2P1, TRBV27, MED28P7, IGKJ2, SAA4, BP-2171C21.2, OR52V1P, GRIFIN, AC131097.4, AL450992.6, RP3-511B24.5, CACNA1S,
RP11-96A1.4, NBPF5P, TRGV1, FGL1, TUBA3E, OR7E28P, RP11-403F21.4, RP11-645C24.4, XXBAC-BPG32J3.20, TSSK1B, AC003958.1, KRT41P, IGKJ1, NUS1P2, AC092835.2, BMS1P7, RP11-15B24.3, RP11-236F9.2, RP11-495P10.10, OR6E1P, LDC1P, CYP4F25P, RP11-690I21.3, RP11-231I13.2, IGHGP,
ANTXRL, FRG2KP, RP11-392E22.5, RP11-403P17.5, DDIT4L, AC004381.8, AGAP13P, SAA2-SAA4, SNX18P26, GCSHP3, NUP210P3, IFITM4P, RP11-157L3.6, KRTAP5-2, AC018804.6, OR5BT1P, AP002884.2, REG3G, IMPA1P1, OR8T1P, UBE2L4, PARP4P3, HCG22, RP11-702H23.2, ANKRD18CP,
TRIM17, TSSK2, AC027682.1, RP1-172N19.1, OR1H1P, RP11-119F19.4, SFTA3, IGKV1D-33, UMOD, MYOT, DRC11L, KRT18P60, IGKJ4, RP11-73B2.6, CTD-2313N18.7, KRT37, BMS1P21, RP11-55J15.2, RBMY2AP, BMS1P3, RP11-119D9.4, RPL29P23, MT1CP, RPL23AP1, TRGV3,
RP11-404P21.9, RP11-65N13.6, RP11-848G14.2, RP11-686G8.1, NBPF7P, RP3-465N24.5, AC010547.9, AC007389.1, FAM25BP, CATSPERZ, CPO, RP11-123K3.4, XXBAC-BPG181B23.6, AC144568.4, OR6F1, TPBGL, RAB40AL, SERTM2, SPDYE18, SYT14P1, RP11-50E11.2, KRT18P7, ST3GAL1P1, CTC-250P20.2, RP11-262H14.11,
C3orf85, OR2C3, RBBP4P2, RP13-228J13.10, UOX, PKD1L3, HPD, RP13-210D15.9, RP11-402G3.3, CSPG4P13, XX-FW81066F1.2, RNF2P1, SPTLC1P1, AC073464.7, MAGEB17, OR5BA1P, RP11-192N10.2, SLC25A24P1, RP11-402G3.5, OR10AB1P, PRR13P1, TRGV4, TUBA3D, RP11-613H2.1, EIF4BP2,
ZP3RP, ENPP7P4, CYP2G1P, DPYS, UBE2Q2P11, RP11-440I14.4, ENPP7P3, KCNK4, AC055876.1, RP11-12A20.11, PRAC2, HSD3BP5, RP11-474N8.9, FAM90A12, ZNF705EP, NRN1L, AC098826.5, AF001550.9, HSFY2, BLID, RP11-119J18.1, PPP1R2P2, RP11-508N22.9, SIGLEC6, AL365273.1,
DUXAP8, RP11-343C2.9, CDRT15, TRGV5, HNRNPA1P7, OR52H2P, RP11-506K19.1, HMGN2P35, AKR1C8, CTD-2575K13.6, VPS11, LDHAL6B, CEACAM20, VWFP1, FAM238A, SPATA20P1, RPL23AP51, YTHDF3, AC012501.3, RP11-454P7.3, CALML3, RP13-210D15.4, RP11-81A22.5, FAM91A3P, BPIFB9P,
SCAMP1, IGHE, FAM187B2P, NLRP3P1, GKN3P, IGKV3OR2-268, HMGN2P27, FDPSP7, RP11-618P13.1, NIPA2P1, SLC6A21P, FAM25G, CRP, C1QTNF3-AMACR, RPSAP65, GOLGA8M, CTD-2007N20.1, MRPL35P3, CSPG4P5, RNASE2, LMO7DN, RP11-723O4.3, PPP1R2, RP1-172H20.4, C3orf80,
RP11-551L14.8, LILRA3, PRSS44P, MAL2, RP11-346M5.1, VENTXP6, FTCDNL1, AC025263.3, GS1-259H13.13, UHRF2P1, PSPC1P1, CDRT15P1, AC068279.3, HMGN2P20, IGKJ3, RP11-343C2.7, RP11-741G21.1, RP11-433C9.3, AC093724.2, CLCA3P, UGT2B27P, TP53TG3D, CSPG4P11, RNF126P1, LRRC37A15P
